Organism: Caenorhabditis elegans
Source: Alliance of Genome Resources curated wild-type expression

Genes expressed here (1):
- egl-5 (Homeobox protein egl-5): (Nematoda Life Stage, in situ reporter) PMID:12791273; (Nematoda Life Stage, immunohistochemistry) PMID:10049576

Structure: V6L.pppa hermaphrodite
Postembryonic large hypodermal syncytium, hermaphrodite
Identifier: WBbt:0004237
Parent terms: is a hyp7 precursor cell
